Organism: Homo sapiens
Source: MSigDB 2026.2.Hs, GO biological process

Members (27):
- BRCA1 (BRCA1 DNA repair associated)
- COP1 (COP1 E3 ubiquitin ligase)
- MIR30C1 (microRNA 30c-1)
- TRIB3 (tribbles pseudokinase 3)
- ACADVL (acyl-CoA dehydrogenase very long chain)
- ACADL (acyl-CoA dehydrogenase long chain)
- SIRT1 (sirtuin 1)
- CEACAM1 (CEA cell adhesion molecule 1)
- PIBF1 (progesterone immunomodulatory binding factor 1)
- CYP7A1 (cytochrome P450 family 7 subfamily A member 1)
- UBR4 (ubiquitin protein ligase E3 component n-recognin 4)
- APOC3 (apolipoprotein C3)
- MIR766 (microRNA 766)
- KIF12 (kinesin family member 12)
- MIR132 (microRNA 132)
- ERLIN1 (ER lipid raft associated 1)
- APOC1 (apolipoprotein C1)
- KLHL25 (kelch like family member 25)
- MIR33A (microRNA 33a)
- MIR204 (microRNA 204)
- DCAF5 (DDB1 and CUL4 associated factor 5)
- MIR185 (microRNA 185)
- MIR342 (microRNA 342)
- ANGPTL4 (angiopoietin like 4)
- MIR548P (microRNA 548p)
- ERLIN2 (ER lipid raft associated 2)
- WDTC1 (WD and tetratricopeptide repeats 1)

Set: GOBP_NEGATIVE_REGULATION_OF_FATTY_ACID_BIOSYNTHETIC_PROCESS
negative regulation of fatty acid biosynthetic process
Exact source: GO:0045717
